Organism: Homo sapiens
Source: TransmiR v3, literature

Activated microRNAs (2):
- hsa-mir-143: PMID 20382746
- hsa-mir-145: feedback loop; PMID 20382746

Transcription factor: IFNB1 (interferon beta 1)
